Organism: Homo sapiens
Source: miEAA, miRWalk GO mature

microRNAs (101):
- hsa-miR-132-3p
- hsa-miR-941
- hsa-miR-342-3p
- hsa-miR-26a-5p
- hsa-miR-125a-5p
- hsa-miR-25-3p
- hsa-miR-1301-3p
- hsa-miR-30d-5p
- hsa-miR-504-5p
- hsa-miR-331-3p
- hsa-miR-27a-3p
- hsa-miR-193a-5p
- hsa-miR-23b-3p
- hsa-miR-203a-3p
- hsa-miR-93-5p
- hsa-let-7g-5p
- hsa-miR-455-3p
- hsa-miR-340-5p
- hsa-miR-215-5p
- hsa-miR-181d-5p
- hsa-miR-99a-5p
- hsa-miR-375-3p
- hsa-miR-30e-3p
- hsa-miR-1260b
- hsa-miR-124-3p
- hsa-miR-125b-5p
- hsa-miR-532-3p
- hsa-miR-205-5p
- hsa-miR-324-3p
- hsa-miR-1285-3p
- hsa-miR-26b-5p
- hsa-miR-222-3p
- hsa-miR-943
- hsa-miR-744-5p
- hsa-miR-15a-5p
- hsa-miR-185-5p
- hsa-miR-92a-1-5p
- hsa-miR-30a-5p
- hsa-miR-615-3p
- hsa-miR-155-5p
- hsa-miR-380-5p
- hsa-miR-320a-3p
- hsa-miR-183-5p
- hsa-miR-374a-5p
- hsa-miR-324-5p
- hsa-miR-33a-5p
- hsa-miR-192-5p
- hsa-miR-24-3p
- hsa-miR-141-3p
- hsa-miR-92b-3p
- hsa-miR-935
- hsa-miR-608
- hsa-miR-149-5p
- hsa-miR-652-3p
- hsa-miR-186-5p
- hsa-miR-92a-3p
- hsa-miR-214-3p
- hsa-miR-106b-5p
- hsa-miR-23a-3p
- hsa-miR-210-3p
- hsa-miR-16-5p
- hsa-miR-221-3p
- hsa-let-7b-5p
- hsa-miR-181a-5p
- hsa-miR-21-5p
- hsa-miR-196b-3p
- hsa-miR-34a-5p
- hsa-miR-612
- hsa-miR-148b-3p
- hsa-miR-18a-3p
- hsa-miR-197-3p
- hsa-miR-10b-5p
- hsa-miR-484
- hsa-miR-335-5p
- hsa-miR-150-5p
- hsa-miR-22-3p
- hsa-miR-877-3p
- hsa-miR-106b-3p
- hsa-miR-328-3p
- hsa-miR-605-5p
- hsa-miR-302b-3p
- hsa-miR-130b-3p
- hsa-miR-29c-3p
- hsa-miR-182-5p
- hsa-let-7e-5p
- hsa-miR-103a-3p
- hsa-miR-17-5p
- hsa-miR-193b-3p
- hsa-miR-15b-5p
- hsa-miR-485-5p
- hsa-miR-296-3p
- hsa-miR-138-5p
- hsa-let-7d-5p
- hsa-miR-3200-3p
- hsa-miR-106a-5p
- hsa-miR-373-3p
- hsa-miR-148a-3p
- hsa-miR-100-5p
- hsa-miR-30c-5p
- hsa-miR-1229-3p
- hsa-miR-454-3p

microRNA set: GO0003684 damaged dna binding
